Erythematosquamous dermatosis
Homo sapiens, Enrichr library PheWeb 2019

Set type: genes mapped to variants associated with a trait
Resource: http://pheweb.sph.umich.edu/

Genes (19):
AC020952.1, ADAMTS16, ADGRL3, BOD1L1, CLIP2, CRYBA4, EPHA7, FOXN3, HMGB1, MINDY4B, NECTIN1, NKX2-3, OSBPL8, PSG6, RAB11FIP2, SMARCA2, TBX5, TMEM132B, TMEM45B
